Organism: Homo sapiens
Source: TFLink, small-scale evidence

Targets (7):
- ALB (albumin): chromatin immunoprecipitation assay, inferred by curator [GTRD, TRED]; PMID 27924024, 17202159
- ALDOA (aldolase, fructose-bisphosphate A): chromatin immunoprecipitation assay, inferred by curator [GTRD, TRED]; PMID 27924024, 17202159
- CDKN1A (cyclin dependent kinase inhibitor 1A): chromatin immunoprecipitation assay, inferred by curator [GTRD, PAZAR, TRRUST]; PMID 18971253, 29087512, 17130157, 27924024
- F9 (coagulation factor IX): inferred by curator [TRED]; PMID 17202159
- NR3C1 (nuclear receptor subfamily 3 group C member 1): chromatin immunoprecipitation assay, inferred by curator [GTRD, TRED]; PMID 27924024, 17202159
- PCK2 (phosphoenolpyruvate carboxykinase 2, mitochondrial): inferred by curator [TRRUST]; PMID 29087512, 10085123
- TP53 (tumor protein p53): chromatin immunoprecipitation assay, inferred by curator [GTRD, TRED]; PMID 27924024, 17202159

Transcription factor: NFIA (nuclear factor I A)
